# ZNF830

Organism: Homo sapiens
Source: Enrichr library Enrichr Submissions TF-Gene Coocurrence
Set type: genes that most often occur with a transcription factor in gene lists submitted by users
Resource: http://amp.pharm.mssm.edu/Enrichr

Genes (299):
AATF, ABCB1, ADM, AGO2, AHCTF1, ARID4B, ARID5B, ASF1A, ATF3, ATF4, ATP6V1B2, AURKA, AURKB, BCLAF1, BHLHE40, BRCA1, BRD2, BTG1, BUB3, BYSL, CAT, CBX1, CCDC86, CCN2, CCNA2,
CCNL1, CCT5, CCT6A, CD55, CDAN1, CDC50A, CDCA5, CDK12, CDKN1B, CDKN2AIP, CEBPB, CEBPZ, CELSR1, CHAF1A, CHEK2, CHPT1, CIRBP, CISD2, CITED2, COLEC11, CSTF3, CTCF, CTDSP2, CWC22, CXCR4,
DDIT3, DDIT4, DDOST, DDR2, DDX18, DDX21, DHX15, DHX8, DHX9, DKC1, DNPEP, DNTTIP2, DUSP6, EEF2, EFNA2, EGR1, EIF3A, EIF4A3, EPRS1, ERRFI1, EXOSC4, FAHD1, FANCA, FASN, FBL,
FEM1C, FEN1, FNBP4, FOS, GADD45A, GADD45B, GAR1, GBE1, GDF15, GNL3, GPI, GTF2B, GTPBP4, H1-2, H2AX, HECA, HEXIM1, HMGB2, HMOX1, HNRNPA1, HNRNPA2B1, HNRNPC, HNRNPD, HNRNPK, HNRNPR,
HNRNPU, HOOK2, HSPA5, HSPA8, HSPB1, ID2, IER3, IER5, ILF3, IMP3, IRF2BP2, IRF2BPL, IRS2, ITM2C, JUN, JUNB, KMT5B, KPNB1, LCOR, LIG3, LRIG1, LTV1, LUC7L3, LYAR, MAT2A,
MAT2B, MAX, MCL1, MCM3, MCM4, MCM5, MCM6, MCM7, MEPCE, MFAP1, MLF2, MPHOSPH10, MRPL41, MRPL9, MRPS12, MRPS7, MTHFD2, MYC, N4BP2, NAP1L1, NAT9, NCOA3, NFKBIA, NLE1, NOL6,
NOL7, NOLC1, NOP14, NOP16, NOP56, NOP58, NR3C1, NSMCE4A, NSRP1, NUCKS1, NUCLEOLIN, NUFIP2, NUP153, NXF1, ORC5, ORC6, OSER1, PAICS, PAK1IP1, PCF11, PCNA, PDPK1, PHLDA1, PIGU, PKN1,
PMAIP1, PMPCB, PNISR, PNN, POLR1B, POLR1C, POLR1E, POLR1G, POLR2A, POLR2D, POPDC1, PPP1R10, PPP1R15A, PPP1R8, PRG2, PRKCSH, PRNP, PRP4K, PRPF38A, PRPF38B, PSMB1, PSMC3IP, PSMC6, PSMD11, PSMG2,
PXDN, RAD21, RANBP2, RBBP6, RBM14, RBM25, RBM39, RFC4, RHOB, RIOK2, RNF113A, RPL11, RPL12, RPL14, RPL31, RPL4, RPL9, RPS13, RPS25, RPS6, RPS6KB1, RRM2, RRP15, RRS1, RSL1D1,
RSRC2, SAFB, SCD, SEPHS2, SF1, SF3B1, SFPQ, SGK1, SLC38A2, SLC7A6OS, SLTM, SLU7, SMARCA5, SMC3, SMC4, SMIM29, SMNDC1, SNIP1, SON, SQSTM1, SRCAP, SRRM2, SRRT, SRSF1, SRSF2,
SRSF3, SRSF7, SUPT16H, SUPT6H, SUZ12, SYF2, TAF15, TAF7, TBCC, TERF2IP, TFAM, THBS1, TIMM10, TLCD1, TMEM97, TMPO, TOP1, TOP2A, TRA2B, TRAF3, TRIB1, TRIM28, TSC22D3, TSR2, TWNK,
TXNIP, U2AF2, UBE2E1, UTP3, VIM, VMP1, VPS13B, VRK1, WDR33, WDR89, WEE1, XRN2, YRDC, YTHDC1, YY1, ZBTB44, ZC3H18, ZCCHC3, ZFP36, ZFP36L2, ZNF148, ZNF207, ZNF622, ZRANB2
